# NCI-H2141

Organism: Homo sapiens
Source: Harmonizome dataset GDSC Cell Line Gene Expression Profiles
Set type: cell line
Association: gene-cell line associations by differential expression of gene across cell lines
Measurement: gene expression by microarray

disease: carcinoma; small cell lung cancer (lung primary) (Cell Line Ontology, CLO_0008058)

High expression (295):
COPG2IT1, NNAT, TECTA, RMI1, FUT9, SNCAIP, FBXO21, MED17, TCEAL2, THTPA, CKAP2, NAA16, CCP110, ISL1, KIDINS220, ABAT, ENOX2, ELAVL3, GHRH, HNRNPM, TAF4, CLCN5, HTATSF1, RIPPLY3, P2RX3,
SC5D, KNTC1, CENPI, LGALS14, IRS4, SUPT16H, DOP1A, DCTN3, PSMA7, FGF14, RBM4B, ARL6IP1, FZD3, SUPT20H, PANX1, ADCY2, GDF3, GNG3, SS18L1, ZNF253, FXYD6, SIX1, MNAT1, NKX2-1, RTN3,
CHRNB3, DGKI, ATP8A2, TSPYL4, KRT76, FRAS1, TOX, TENT4A, RPS6KA6, ZMAT4, PPP5C, KCNA5, TMSB15A, TTC3, VBP1, COPG2, NDUFC2, MBIP, PRDM10, MED4, SOX1, SRSF8, CEP295, AP4S1, CBX1,
TDG, PDE1A, SNN, DLEU2, RIT2, NAP1L3, CEP192, NGF, ST18, SLC17A6, ADRA2A, TFDP1, PLXNA2, PGBD5, ALKBH1, NLRP1, GALNT8, EXOC5, PPP2R5E, GPR6, PNMA1, TRIT1, MBNL3, MEST, IVNS1ABP,
POLA1, GPR19, AKAP11, TBX3, PPM1E, ZFP37, SNRPF, SMAD9, CEP76, OPRK1, GRP, TLX1, RSF1, NCOA6, SIX6, ZNF250, COX6A1, ARID4A, MYCL, YWHAQ, HMGB3, GAD2, KLF15, PAX5, NCAPD3,
ZNF14, CREB1, TINF2, KIF1B, HS2ST1, TAGLN3, SPAST, ZNF549, OPA1, SEZ6L, EED, MYT1, CBLN1, TMEM35A, LY6H, NECAP1, SYNJ1, PTS, CNTFR, PARP2, NUDT15, PSIP1, TUBA1B, HSF2, C2CD5,
TOGARAM1, RFC5, ALX3, DCUN1D2, PPIE, GABRB3, ANKRD46, ZNF711, GNB1, ASRGL1, PCSK2, CDKN1B, SAXO6, TLE5, H3-4, REG3A, RANBP6, EFS, GABRA6, POLA2, ADCYAP1, ATP5MG, BTG3, CDKN2D, GINS2,
CCNE2, NCBP1, MELK, SNX16, RNF38, PCDHA6, ASCL1, MRE11, PSMC1, UST, RFC3, RAD51AP1, RCBTB1, CRHR1, CALCB, ACTL7B, DPF1, TRGV5, CXADR, PPP1R13B, CRYBA2, TAF5L, GSTA3, ADGRB3, BARX1,
DYRK1A, CEP41, H2AZ2, KATNA1, RLN1, HNRNPA0, STMN1, PAK5, HNRNPR, KCNG2, RUBCN, MAGEL2, KIAA0586, TMEFF1, KCNK3, PGAM2, DPF2, RBBP4, SOX11, FAM90A1, NPAT, ZNF136, DCX, HPCAL4, KCNF1,
TUBB1, CHD7, RNFT2, LRRC36, PAFAH1B3, MYOG, PHIP, INA, GRIA1, B3GAT1, FAM168A, BRINP2, HNRNPA2B1, RTN1, CYSLTR2, GET1, COL2A1, BRIP1, CD34, WDHD1, BAGE, PAK3, LOC400655, CTNNA3, CAMTA1,
LARP4, FGF6, ZNF93, HIGD1A, DHX16, ECT2, MAGI2, OTULINL, LEMD3, PCP4, CTNND2, KIAA0408, NXF2, KLHDC3, RNF138, PRKAR2B, CACNA2D1, OR1A2, TRH, ZNF510, HAPLN2, MAGEF1, SLC17A1, PTPRO, UBE2C,
PRMT8, ZNF43, PRKX, INSL6, ACYP1, CACNA1A, FLJ22184, YEATS2, NKAIN1, MADD, CASP8AP2, CD8A, LRP12, PPP1R3A, PLEKHH3, PXMP2, STXBP5L, RNF144A, KLK11, PLCH2

Low expression (215):
DNPEP AUP1 SLC75A1 RNH1 WBP2 MRPS2 NADSYN1 DNAJC24 DHRS12 EML2 CIAO3 EDEM1 CDV3 RABEPK PCSK6 VPS33A PSMB10 CLIC1 RPL13 RFNG POLL MGAT1 RIN1 SHC1 WDR55
MAP4 MSH5 TGFB1 LDB3 NCDN RACK1 TRIP10 TXNDC5 TRIM8 NAT1 SMYD5 ATR TNIP2 MOGS AKAP13 EEF1AKMT3 SLC26A6 MVP RPL15 ZNF174 ELL2 USP32 SMARCD2 ZMAT5 CASP10
PCGF1 SUPT7L ALDH3A1 PDE4A RPL35 GATA3 SLC67A1 RNF7 RPL29 RPL12 ACY1 TRADD TM9SF4 LGTN SLC39A1 EMP3 FEZ2 MPG GTPBP4 SERTAD3 KIN TOM1 HDLBP DCAF8 BABAM2
CUL7 ETFB RPP38 FER1L4 ATP6V0E1 CTH ZYX RSU1 CEBPB CPQ FOSL1 CARM1 GSTK1 SLC1A5 FASLG QTRT2 ELF1 EDC4 TBC1D9B PLD2 CTBS EEF1D CRISP2 ARMC7 RPS17
SREBF1 NMI MRM3 DUSP5 MBNL1 SIRAL2 RNPEPL1 TRIM21 EML3 GMPS TAP2 IL27RA CTDSP1 TRIM38 LGALS1 MCCC2 RIOX2 TRIM5 SPSB1 SCO2 ANKZF1 SHPK ZNF593 RPL7A TUBGCP2
GSS HEATR1 MXI1 ETHE1 PITRM1 ERP44 ERLIN2 BCL3 SLC33A1 PLIN3 DHTKD1 DBR1 H2AC15 CAST SLC36A1 LASP1 DNAJC17 CYP3A5 H3C4 KCMF1 SPATA20 RPAP1 FAS ACOT9 RAB35
LPXN TBC1D17 SNAP23 COG5 PIK3CB OCEL1 H3C10 GADD45B COMT RELB KRT8P12 CAT SEPHS2 EIF3M GORASP2 RUFY1 RRAS NAGLU DTX4 FAH EIF4E2 OXSM PTGS1 RAP1A GABRB2
SNX17 ADA ADH7 PPIP5K2 MT1H ANXA11 ZNF280A AXIN1 PLPP3 AMFR CARS1 RPS27A MAPK9 UBE2Z F5 HLA-DMA DPM2 FYCO1 MPV17 ELMO3 MOCS3 TNFRSF10B APRT RPS14 SIRT6
WNT8B CERT1 PLK3 HIRA AHNAK NFS1 MAN1B1 CRIM1 STAT1 CLPS RPL14 WDR45 H6PD DNAJB12 MYC
